Gene list: ASPARTIC ACID
Species: Homo sapiens
Database: Harmonizome dataset DGIdb Drug Targets 2026
Link: https://dgidb.org/results?searchType=drug&searchTerms=ASPARTIC ACID
Set type: drug
Association: protein-drug associations by data aggregation and curation
Measurement: association by data aggregation

Genes (10):
SLC1A7, SLC1A6, SLC1A3, SLC1A2, SLC1A1, GRIN1, GRIN2D, GRIN2C, GRIN2A, GRIN2B
